# regulation of ferroptosis

Organism: Homo sapiens
Source: Harmonizome dataset GO Biological Process Annotations 2025
Set type: biological process
Association: gene-biological process associations from curated gene annotations
Measurement: association by literature curation

Genes (12):
AIFM2, DHCR7, FTH1, GPX4, HMOX1, NFE2L2, NQO1, SC5D, SLC39A7, SLC7A11, SQSTM1, TMEM164

Link: http://amigo.geneontology.org/amigo/term/GO:0110075
